CENP-A containing chromatin assembly
Nakaseomyces glabratus CBS 138, Gene Ontology annotations

The formation of chromatin containing the histone H3 variant CENP-A to form centromeric chromatin. This specialised chromatin occurs at centromeric region in point centromeres, and the central core in modular centromeres.

Identifier: GO:0034080
Synonyms: CENP-A containing nucleosome assembly at centromere; centromere-specific histone exchange; centromeric DNA replication-independent nucleosome assembly; DNA replication-independent nucleosome assembly at centromere
Parent terms: is a chromatin organization; part of kinetochore assembly
Aspect: biological process
Evidence codes: IDA direct assay; IEA electronic annotation

Genes annotated directly (1):
- CBF1 (Cbf1p): acts upstream of or within, IDA PMID:11438645

Genes annotated directly: acts upstream of or within, IEA (6):
CAGL0B02673g CAGL0I07161g CAGL0J08030g CAGL0L01199g HTZ1 INO80
